Compounds and their targets, DrugCentral
Organism: Homo sapiens

cepharanthine: PRKAA1 (inhibitor; mechanism of action; kinase); NFKB1 (inhibitor; mechanism of action; cytosolic other)
phenformin: PRKAB1 (kinase)
ripasudil: PRKACA (inhibitor; pIC50 5.68; kinase); ROCK1 (inhibitor; mechanism of action; pIC50 7.292; kinase); ROCK2 (inhibitor; mechanism of action; pIC50 7.721; kinase)
ademetionine: PRMT1 (pIC50 4.92; enzyme); PNMT (pKd 5.32; enzyme); PCMT1 (pKi 4.32; enzyme)
eosin: PRMT1 (pIC50 6; enzyme)
propamidine: PRSS1 (pKi 5.48; enzyme)
ixazomib: PSMB1 (inhibitor; pIC50 7.509; enzyme); PSMB2 (inhibitor; pIC50 5.456; enzyme); PSMB5 (inhibitor; mechanism of action; pIC50 8.469; enzyme)
brotizolam: PTAFR (pIC50 6.52; gpcr)
fentiazac: PTGDR2 (pIC50 6.26; gpcr)
ramatroban: PTGDR2 (pKi 8.37; gpcr); TBXA2R (inverse agonist; mechanism of action; pKi 9.24; gpcr); PTGDR (pKi 4.96; gpcr)
limaprost: PTGER1 (agonist; mechanism of action; gpcr)
latanoprost: PTGER1 (pKi 5.757; gpcr); PTGER3 (pKi 5.187; gpcr); PTGFR (agonist; mechanism of action; pKi 6.3; gpcr)
rioprostil: PTGER2 (agonist; mechanism of action; gpcr)
omidenepag isopropyl: PTGER2 (agonist; mechanism of action; pEC50 8.081; gpcr)
beraprost: PTGER3 (agonist; pKi 6.17; gpcr); PTGER4 (agonist; pKi 5.14; gpcr); PTGIR (agonist; mechanism of action; pIC50 8.37; gpcr)
travoprost: PTGER3 (pKi 5.456; gpcr); PTGFR (agonist; mechanism of action; pKi 7.284; gpcr)
lonazolac: PTGES (pIC50 4.35; enzyme)
carboprost: PTGFR (agonist; mechanism of action; gpcr)
tafluprost: PTGFR (agonist; mechanism of action; gpcr)
latanoprostene bunod: PTGFR (agonist; mechanism of action; pKi 8.6; gpcr)
phenacetin: PTGS1 (enzyme)
diethylcarbamazine: PTGS1 (enzyme); ALOX5 (enzyme)
azapropazone: PTGS1 (enzyme); XDH (enzyme)
bismuth subsalicylate: PTGS1 (inhibitor; mechanism of action; enzyme); PTGS2 (inhibitor; mechanism of action; enzyme)
parecoxib: PTGS1 (inhibitor; pIC50 3.854; enzyme); PTGS2 (inhibitor; mechanism of action; pIC50 8.301; enzyme)
polmacoxib: PTGS1 (inhibitor; pIC50 6.081; enzyme); PTGS2 (inhibitor; mechanism of action; pIC50 8.081; enzyme)
eugenol: PTGS1 (pIC50 4.96; enzyme); ALOX5 (pIC50 4.58; enzyme)
ipriflavone: PTGS1 (pIC50 5.531; enzyme); SLC6A2 (pKi 5.604; transporter)
oxametacin: PTGS1 (pIC50 5.55; enzyme)
lumiracoxib: PTGS1 (pIC50 8.15; enzyme); PTGS2 (inhibitor; mechanism of action; pKi 6.49; enzyme)
indobufen: PTGS2 (enzyme); PTGS1 (enzyme)
pirprofen: PTGS2 (enzyme); PTGS1 (enzyme)
proquazone: PTGS2 (enzyme); PTGS1 (enzyme)
aminophenazone: PTGS2 (enzyme); PTGS1 (enzyme); NAPRT (pKi 9; enzyme)
tenoxicam: PTGS2 (enzyme); PTGS1 (pIC50 5.943; enzyme)
alclofenac: PTGS2 (inhibitor; mechanism of action; enzyme); PTGS1 (enzyme)
fenbufen: PTGS2 (inhibitor; mechanism of action; enzyme); PTGS1 (inhibitor; mechanism of action; enzyme)
piketoprofen: PTGS2 (inhibitor; mechanism of action; enzyme); PTGS1 (inhibitor; mechanism of action; enzyme)
acemetacin: PTGS2 (inhibitor; mechanism of action; enzyme); PTGS1 (inhibitor; mechanism of action; enzyme); GLO1 (pKi 4.89; enzyme)
felbinac: PTGS2 (inhibitor; mechanism of action; enzyme); PTGS1 (inhibitor; mechanism of action; pIC50 6.049; enzyme)
